# actin filament-based process

Organism: Homo sapiens
Source: miEAA, miRPathDB GO Biological process mature

microRNAs (39):
- hsa-miR-218-5p
- hsa-miR-124-3p
- hsa-miR-145-5p
- hsa-miR-126-3p
- hsa-miR-1-3p
- hsa-miR-429
- hsa-miR-96-5p
- hsa-miR-206
- hsa-miR-31-5p
- hsa-miR-9-5p
- hsa-miR-376c-3p
- hsa-miR-497-5p
- hsa-miR-130a-3p
- hsa-miR-200c-3p
- hsa-miR-184
- hsa-miR-133b
- hsa-miR-18a-5p
- hsa-miR-663a
- hsa-miR-133a-3p
- hsa-miR-34a-5p
- hsa-miR-221-3p
- hsa-miR-143-3p
- hsa-miR-27a-3p
- hsa-miR-223-3p
- hsa-miR-21-5p
- hsa-miR-205-5p
- hsa-miR-199a-5p
- hsa-miR-23a-3p
- hsa-miR-146a-5p
- hsa-miR-17-5p
- hsa-miR-135a-5p
- hsa-miR-30c-5p
- hsa-miR-155-5p
- hsa-miR-20a-5p
- hsa-miR-155-3p
- hsa-miR-5188
- hsa-miR-200b-3p
- hsa-miR-125a-5p
- hsa-miR-144-5p
